Therapeutic Target Database, patented-recorded target

Drugs by highest clinical status
Investigative: Amooranin (inhibitor); Acetyl-Ile-Glu-Thr-Asp-aldehyde (inhibitor); Glionitrin A (modulator)

Function: Binding to the adapter molecule FADD recruits it to either receptor. The resulting aggregate called death-inducing signaling complex (DISC) performs CASP8 proteolytic activation. The active dimeric enzyme is then liberated from the DISC and free to activate downstream apoptotic proteases. Proteolytic fragments of the N-terminal propeptide (termed CAP3, CAP5 and CAP6) are likely retained in the DISC. Cleaves and activates CASP3, CASP4, CASP6, CASP7, CASP9 and CASP10. May participate in the GZMB apoptotic pathways. Cleaves ADPRT. Hydrolyzes the small-molecule substrate, Ac-Asp-Glu-Val-Asp-|-AMC. Likely target for the cowpox virus CRMA death inhibitory protein. Isoform 5, isoform 6, isoform 7 and isoform 8 lack the catalytic site and may interfere with the pro-apoptotic activity of the complex. Most upstream protease of the activation cascade of caspases responsible for the TNFRSF6/FAS mediated and TNFRSF1A induced cell death.
EC number: EC 3.4.22.61
Class: Peptidase
Synonyms: MORT1-associated CED-3 homolog; MCH5; MACH; ICE-like apoptotic protease 5; FLICE; FADD-like ICE; FADD-homologous ICE/CED-3-like protease; CASP-8; CAP4; Apoptotic protease Mch-5; Apoptotic cysteine protease
Gene: CASP8
Target: Caspase-8 (CASP8)
